GO term: double-strand break repair
Species: Canis lupus familiaris
Database: Gene Ontology annotations
Description: The repair of double-strand breaks in DNA via homologous and nonhomologous mechanisms to reform a continuous DNA helix.
Identifier: GO:0006302
Parent terms: is a DNA repair
Child terms with annotated genes: double-strand break repair via homologous recombination (102); DNA double-strand break processing (16); double-strand break repair via nonhomologous end joining (34); double-strand break repair via single-strand annealing (6); mitochondrial double-strand break repair (1); double-strand break repair involved in meiotic recombination (9)
Aspect: biological process
Evidence codes: IBA biological aspect of ancestor; IEA electronic annotation; ISS sequence or structural similarity

Genes annotated directly (5):
- CSNK2A1 (casein kinase 2 alpha 1): involved in, IBA
- MPND (MPN domain containing): involved in, IBA
- HMGB1 (high mobility group box 1): involved in, ISS
- TRIP13 (thyroid hormone receptor interactor 13): involved in, ISS
- ACTR8 (actin related protein 8): involved in, IBA

Genes annotated directly: involved in, IEA (37):
A0A8I3NG29, A0A8I3P6F9, ABRAXAS1, ACTR5, BABAM2, BRCA1, CHEK2, DDX1, DTX3L, EME1, ERCC1, EXD2, EYA3, FUNDC2, GGN, HELLS, INO80, LIG4, LOC119880046, MAD2L2, MEIOC, MRE11, MUS81, NBN, NHEJ1,
PARP2, PLK1, POLQ, SETX, SIRT6, SMC5, SMCHD1, VCP, WRN, XRCC1, XRCC4, XRCC5

Genes annotated directly: involved in, IBA; IEA (16):
MTA1, LOC610150, BABAM1, ZGRF1, TDP2, ATM, LIG3, PRKDC, REC8, ATR, CDCA5, CNOT12, PARP3, PARP1, RNF169, POLN

Genes annotated directly: involved in, IEA; IBA (4):
RAD50, APLF, RNF168, UIMC1

Further genes annotated to more specific terms (116):
- RAD52 (RAD52 homolog, DNA repair protein)
- A0A8I3NBB6
- SWSAP1 (SWIM-type zinc finger 7 associated protein 1)
- NIPBL (NIPBL cohesin loading factor)
- REV3L (REV3 like, DNA directed polymerase zeta catalytic subunit)
- MCM3 (minichromosome maintenance complex component 3)
- FANCB (FA complementation group B)
- LMNA (lamin A/C)
- LOC119868036 (ubiquitin-conjugating enzyme E2 variant 2)
- CDC7 (cell division cycle 7)
- WDR48 (WD repeat domain 48)
- GINS4 (GINS complex subunit 4)
- BRIP1 (BRCA1 interacting helicase 1)
- INTS3 (integrator complex subunit 3)
- RAD51C (RAD51 paralog C)
- TOP3A (DNA topoisomerase III alpha)
- RAD21 (RAD21 cohesin complex component)
- FANCD2 (FA complementation group D2)
- INIP (INTS3 and NABP interacting protein)
- SAMHD1 (SAM and HD domain containing deoxynucleoside triphosphate triphosphohydrolase 1)
- YY1 (YY1 transcription factor)
- ZBTB7A (zinc finger and BTB domain containing 7A)
- PSMD14 (proteasome 26S subunit, non-ATPase 14)
- MCM4 (minichromosome maintenance complex component 4)
- TP53BP1 (tumor protein p53 binding protein 1)
- MCM2 (minichromosome maintenance complex component 2)
- HELQ (helicase, POLQ like)
- RAD51B (RAD51 paralog B)
- GINS2 (GINS complex subunit 2)
- SMC6 (structural maintenance of chromosomes 6)
- BLM (BLM RecQ like helicase)
- MCM8 (minichromosome maintenance 8 homologous recombination repair factor)
- SEM1 (SEM1 26S proteasome subunit)
- DCLRE1C (DNA cross-link repair 1C)
- DMC1 (DNA meiotic recombinase 1)
- HMCES (5-hydroxymethylcytosine binding, ES cell specific)
- DNTT (DNA nucleotidylexotransferase)
- KDM2A (lysine demethylase 2A)
- MCMDC2 (minichromosome maintenance domain containing 2)
- ASTE1 (asteroid homolog 1)
- SPO11 (SPO11 initiator of meiotic double strand breaks)
- FIRRM (FIGNL1 interacting regulator of recombination and mitosis)
- MBTD1 (mbt domain containing 1)
- RNF138 (ring finger protein 138)
- SMARCAL1 (SWI/SNF related, matrix associated, actin dependent regulator of chromatin, subfamily a like 1)
- RAD51 (RAD51 recombinase)
- BRD9 (bromodomain containing 9)
- FANCM (FA complementation group M)
- CYREN (cell cycle regulator of NHEJ)
- TONSL (tonsoku like, DNA repair protein)
- ZFYVE26 (zinc finger FYVE-type containing 26)
- NABP1 (nucleic acid binding protein 1)
- MCM5 (minichromosome maintenance complex component 5)
- HTATSF1 (HIV-1 Tat specific factor 1)
- SWI5 (SWI5 homologous recombination repair protein)
- MMS22L (MMS22 like, DNA repair protein)
- AP5S1 (adaptor related protein complex 5 subunit sigma 1)
- PPP4C (protein phosphatase 4 catalytic subunit)
- RECQL (RecQ like helicase)
- MCM7 (minichromosome maintenance complex component 7)
- RAD51D (RAD51 paralog D)
- DCLRE1B (DNA cross-link repair 1B)
- RMI2 (RecQ mediated genome instability 2)
- RECQL5 (RecQ like helicase 5)
- RAD51AP1 (RAD51 associated protein 1)
- NUCKS1 (nuclear casein kinase and cyclin dependent kinase substrate 1)
- LOC119877459 (checkpoint protein HUS1)
- POLB (DNA polymerase beta)
- SLX4 (SLX4 structure-specific endonuclease subunit)
- RECQL4 (RecQ like helicase 4)
- FIGNL1 (fidgetin like 1)
- HUS1 (HUS1 checkpoint clamp component)
- SMARCAD1 (SWI/SNF-related, matrix-associated actin-dependent regulator of chromatin, subfamily a, containing DEAD/H box 1)
- XRCC6 (X-ray repair cross complementing 6)
- RAD54L (RAD54 like)
- MEIOB (meiosis specific with OB-fold)
- ERCC4 (ERCC excision repair 4, endonuclease catalytic subunit)
- ANKLE1 (ankyrin repeat and LEM domain containing 1)
- PNKP (polynucleotide kinase 3'-phosphatase)
- C14orf39
- RAD21L1 (RAD21 cohesin complex component like 1)
- ZCWPW1 (zinc finger CW-type and PWWP domain containing 1)
- KAT5 (lysine acetyltransferase 5)
- SLX1A (structure-specific endonuclease subunit SLX1A)
- FBH1 (F-box DNA helicase 1)
- DCLRE1A (DNA cross-link repair 1A)
- NSMCE1 (NSE1 homolog, SMC5-SMC6 complex component)
- MCM6 (minichromosome maintenance complex component 6)
- XRCC2 (X-ray repair cross complementing 2)
- A0A8I3Q3D9
- AUNIP (aurora kinase A and ninein interacting protein)
- PALB2 (partner and localizer of BRCA2)
- ZMYND8 (zinc finger MYND-type containing 8)
- RAD54B (RAD54 homolog B)
- DNA2 (DNA replication helicase/nuclease 2)
- RBBP8 (RB binding protein 8, endonuclease)
- POLM (DNA polymerase mu)
- SPIDR (scaffold protein involved in DNA repair)
- MCM9 (minichromosome maintenance 9 homologous recombination repair factor)
- CDC45 (cell division cycle 45)
- AP5Z1 (adaptor related protein complex 5 subunit zeta 1)
- RPA2 (replication protein A2)
- NSMCE2 (NSE2 (MMS21) homolog, SMC5-SMC6 complex SUMO ligase)
- BRME1 (break repair meiotic recombinase recruitment factor 1)
- POLL (DNA polymerase lambda)
- PAXX (PAXX non-homologous end joining factor)
- NABP2 (nucleic acid binding protein 2)
- XRCC3 (X-ray repair cross complementing 3)
- TOPBP1 (DNA topoisomerase II binding protein 1)
- GEN1 (GEN1 Holliday junction 5' flap endonuclease)
- SFR1 (SWI5 dependent homologous recombination repair protein 1)
- CHD4 (chromodomain helicase DNA binding protein 4)
- RPA3 (replication protein A3)
- ZSWIM7 (zinc finger SWIM-type containing 7)
- UVRAG (UV radiation resistance associated)
- RFWD3 (ring finger and WD repeat domain 3)
